# TMEM51

Organism: Homo sapiens
Source: miEAA, miRTarBase mature

microRNAs (35):
hsa-miR-924, hsa-miR-5681a, hsa-miR-6127, hsa-miR-6751-5p, hsa-miR-6835-5p, hsa-miR-129-5p, hsa-miR-6774-5p, hsa-miR-3941, hsa-miR-1249-5p, hsa-miR-635, hsa-miR-4778-3p, hsa-miR-4510, hsa-miR-6752-5p, hsa-miR-6885-3p, hsa-miR-7110-5p, hsa-miR-6842-5p, hsa-miR-6730-5p, hsa-miR-6130, hsa-miR-6768-5p, hsa-miR-466, hsa-miR-5007-5p, hsa-miR-4672, hsa-miR-6129, hsa-miR-488-3p, hsa-miR-6133,
hsa-miR-6803-5p, hsa-miR-320a-3p, hsa-miR-4665-5p, hsa-miR-1275, hsa-miR-4524b-3p, hsa-miR-6090, hsa-miR-7109-5p, hsa-miR-6797-5p, hsa-miR-4524a-3p, hsa-miR-4779
